# isopentenyl diphosphate biosynthetic process, mevalonate pathway

Organism: Caenorhabditis elegans
Source: Gene Ontology annotations
Aspect: biological process
Evidence codes: IBA biological aspect of ancestor; IEA electronic annotation

The chemical reactions and pathways resulting in the formation of isopentenyl diphosphate, via the intermediate mevalonate. This pathway converts acetate, in the form of acetyl-CoA, to isopentenyl diphosphate (IPP), the fundamental unit in isoprenoid biosynthesis, through a series of mevalonate intermediates.

Genes annotated directly (3):
- F32D8.13 (Phosphomevalonate kinase): involved in, IBA; IEA
- mvk-1 (GHMP kinase C-terminal domain-containing protein): involved in, IBA
- Y48B6A.13 (Diphosphomevalonate decarboxylase): involved in, IEA; IBA

Identifier: GO:0019287
Synonyms: Ac-MVA pathway; acetate-mevalonate pathway; isopentenyl diphosphate anabolism, mevalonate pathway; isopentenyl diphosphate biosynthetic process via mevalonate; isopentenyl diphosphate formation, mevalonate pathway; isopentenyl diphosphate synthesis, mevalonate pathway
Parent terms: is a acetyl-CoA metabolic process; is a isopentenyl diphosphate biosynthetic process
